# guanylate cyclase activator activity

Organism: Sus scrofa
Source: Gene Ontology annotations
Aspect: molecular function
Evidence codes: IBA biological aspect of ancestor; IEA electronic annotation

Binds to and increases the activity of guanylate cyclase.

Genes annotated directly (2):
- GUCA2A (guanylate cyclase activator 2A): enables, IEA; IBA
- GUCA2B (guanylate cyclase activator 2B): enables, IEA; IBA

Further genes annotated to more specific terms (3):
- GUCA1A (guanylate cyclase activator 1A)
- GUCA1B (guanylate cyclase activator 1B)
- NCS1 (neuronal calcium sensor 1)

Identifier: GO:0030250
Parent terms: is a cyclase activator activity; is a guanylate cyclase regulator activity
Child terms with annotated genes: calcium sensitive guanylate cyclase activator activity (3)
